Transcription factor: ZBTB47 (zinc finger and BTB domain containing 47)
Species: Homo sapiens
Database: ChEA3 tissue library, hematopoietic
Content: genes co-expressed with the factor in samples of this tissue

Co-expressed genes (300):
QSOX1, PCDHGA4, MRC2, LTBP2, LRP1, RCN3, POFUT2, FBN1, SERPINE2, MEDAG, NIBAN2, IGFBP6, GAS6, COL1A2, HSPB6, FN1, GPC1, GNG12, WNT5B, SLC1A1, NDST1, TBX15, RPS6KA2, MRGPRF, TIMP2,
CHPF, FKBP10, ISLR, LAMC1, LOXL4, MEIS3P1, MXRA8, ATP11A, MYOF, LOXL1, CLIC4, CD248, CD151, PLOD1, VASN, COPZ2, FLNA, ANPEP, NFE2L1, MMP14, SDF4, COL6A1, CRLF1, HTRA1, SERPINE1,
CCN4, HOXC10, COXFA4L2, ITGA7, FSTL1, PCDHGA2, VEGFC, ITGBL1, NTN4, OXER1, CCDC80, PLEC, SEC61A1, GLIS2, PCDHGA12, LAMP1, CAV1, EFEMP2, PALLD, PLPPR2, SCARA3, TSPAN4, SPOCK1, KRT33B, TGFBI,
CEMIP, FAP, LPAR1, CHPF2, LAMB2, COL16A1, FAM20C, NT5E, TRPM2, SNPH, PAMR1, KCNMA1, COL3A1, PCOLCE2, INPPL1, NBL1, LGALS1, TMEM171, ZCCHC24, ACTN4, HSPB7, B3GNT9, ITGB1, ADAMTS5, RAB20,
THY1, AP000322.53, CH507-396I9.3, IFNWP19, CAVIN1, ADAMTSL1, LMF2, PLAU, KRTAP2-3, SBNO2, MFGE8, RAB11FIP5, ITGB5, AMOTL2, NXPH4, HSPG2, CTSZ, MMP2, SGCD, GRINA, SH3PXD2B, UBTD1, PLAT, PLXNA1, P4HB,
G6PD, TIMP1, BDKRB2, ADAMTS1, IMPDH1, IGFBP3, AC005176.1, FNDC4, LOX, STC2, LOXL2, SLC39A7, CEP170B, DDR2, PEA15, EFEMP1, SLC16A3, HEG1, PDGFRB, ARHGEF10L, COL1A1, NACC1, ZDHHC8, LASP1, CNOT12,
RGMB, COL6A2, CLMP, PLEKHM2, COL5A2, PLXNB2, TBC1D2, MYH9, VN1R87P, APLP2, TRAM2, CAMK2D, RAB5C, HRCT1, ENG, ADAMTS12, ARHGDIA, PCDHGC5, AP1S1, YKT6, COL5A1, VEGFA, AHNAK2, CENPB, RRBP1,
GNAI2, TGFBR2, TPM2, DVL1, ZBTB7B, SIRPA, GAA, DNAJC5, SERPINH1, PCBP4, TMEM47, IL1R1, SPARC, SEMA3C, GPR39, MGAT4B, HDLBP, KRT34, SORCS2, ITGA5, SCAF1, PCOLCE, CLPTM1, USP9YP10, RP1-139D8.6,
SLC38A10, LURAP1L, SHC1, CTSB, PKM, SYT7, PGAP6, PAPPA2, ERRFI1, HEXB, CTSD, ARMCX2, PRG4, GANAB, ADAMTS7, ABI3BP, GJD3, MOXD1, ADM, RP11-5A19.5, SCARF2, WNT5A, CDH11, GRN, CAPN2,
RP11-834C11.12, DCAF11, PPP1R3C, RARG, THBS2, AKT1, LMNA, NOMO2, TSHZ3, PCDHGB5, ADAM12, LAMA2, DAGLA, PRRX1, AP3D1, MAN2B1, CAVIN3, EFHD2, SEMA3F, PRKACA, SH3BP5L, VAT1, EMILIN1, PGAM1, SLC75A1,
ACADVL, BGN, SCYL1, SURF4, PTGFR, SPI1, TTYH3, AC087392.1, PNPLA6, ZYX, ANAPC2, PPP1R9B, IQCJ-SCHIP1, TIMP3, FGFRL1, GNB2, PCDH18, KIRREL1, CCN1, NOMO1, KCTD17, RP11-456N14.6, CRTAP, TLN1, SPATA18,
CXCL6, COL12A1, PDGFRA, SYDE1, TWIST2, EPAS1, CLSTN1, CSPG4, EPHX1, OR9A4, ANXA6, OS9, CERCAM, PNPLA2, SKI, CLCN7, LYNX1, TTC13, TRAF7, SEMA7A, MGAT1, PLPP3, TBC1D9B, TNFRSF12A, ABCD1
